Bird-like facies
Homo sapiens, DisGeNET, all sources

UMLS: C1837758
Class: Finding

Score 0.1 to 0.3 (12):
- ERCC2 (ERCC excision repair 2, TFIIH core complex helicase subunit)
- ERCC3 (ERCC excision repair 3, TFIIH core complex helicase subunit)
- GTF2E2 (general transcription factor IIE subunit 2)
- LIG4 (DNA ligase 4)
- LMNA (lamin A/C)
- XRCC4 (X-ray repair cross complementing 4)
- RNF113A (ring finger protein 113A)
- ZMPSTE24 (zinc metallopeptidase STE24)
- NHEJ1 (non-homologous end joining factor 1)
- WNT10A (Wnt family member 10A)
- MPLKIP (M-phase specific PLK1 interacting protein)
- GTF2H5 (general transcription factor IIH subunit 5)
